Gene list: Gastro-esophageal reflux disease with esophagitis
Species: Homo sapiens
Database: Enrichr library DisGeNET
Set type: genes associated with a disease
Resource: https://www.disgenet.org

Genes (31):
APC ATP12A ATP4A CDX2 CXCL8 CXCR1 CYLD CYP2C19 DAPK1 DKK1 ESR1 GAST GER GHR HRH2 IGF1 IGF2 IGFBP3 IL10 IL12B IL19 IL1B IL1RN IL2 IL23A
IL6 KCNH2 MT-CO2 PTGS2 VDR XRCC1
